Disease: nephronophthisis 4
Species: Homo sapiens
Database: Alliance of Genome Resources disease annotations
Description: A nephronophthisis that has material basis in mutation in the NPHP4 gene on chromosome 1p36.31.
Identifier: DOID:0111115
Synonyms: juvenile nephronophthisis 4; NPHP4
Parent terms: is a nephronophthisis
Evidence codes: IAGP association of genotype and phenotype; IEA electronic annotation

Associated genes (1):
- NPHP4 (nephrocystin 4): implicated via orthology, IEA based on Nphp4 (Mmu) | implicated, IAGP PMID:12205563; IAGP PMID:14750102; IAGP PMID:18076122; 1 more
